Organism: Homo sapiens
Source: ChEA3 tissue library, fibroblast
Content: genes co-expressed with the factor in samples of this tissue

Co-expressed genes (300):
MTND5P19, AP3B2, WWP1P1, UBBP3, RPL12P40, AC004159.1, LHX3, HNRNPKP5, GABRD, RP11-160C18.2, HNRNPA1P66, POMC, DMRTA2, RPL7AP73, MTCO1P31, RPL12P43, HSPA8P20, RP11-163G10.2, CTD-2013N17.1, RP11-286N22.8, KRT18P46, CELF3, ATP5PBP2, RP11-466F5.9, DRD2,
LRRTM3, EIF4BP3, EEF1GP8, RPL18AP16, RPRML, H3C9P, RP11-215A21.2, RPS26P2, RP11-152C15.1, CTBP2P6, RP11-3L10.3, RP11-39C10.1, ATP5F1BP1, RP4-575N6.2, ACTG1P21, POU1F1, RP11-286H14.4, POTEJ, NF1P12, HSPA8P11, AC007283.4, SERTAD4BP, RP11-486E2.1, NUS1P3, RP11-416L21.1,
RP11-685B14.1, FTH1P16, GFRA2, RPSAP21, LYPD8, RP11-444J21.2, AC006026.9, LA16C-3G11.7, XPOTP1, RP11-389O22.5, GOLGA2P9, CTB-95D12.1, TBL1YP1, KRT8P38, RP11-402P6.9, SSU72P6, IFITM5, LL0XNC01-131B10.2, MMD2, MBD3L3, RP11-274M17.1, KRT127P, NR5A1, BTBD6P1, MESTP4,
RP13-75G22.1, RP11-265G8.3, RP11-804H8.5, ST13P21, KRT18P47, RP4-791C19.1, ATP5F1AP3, CHCHD3P1, RPL12P18, ABHD17AP9, EGLN1P1, P2RX2, RPL7P4, AC004941.5, RPS2P24, WIZP1, PTBP1P, RPL30P4, HNRNPA1P53, SALL1P1, PRAMEF12, ARHGAP36, RP11-40H20.5, SLC35G3, RP11-467L19.11,
RPL9P5, RP11-356M20.1, RBMXP4, TPT1P3, PPP1R2P6, MYL6P1, RP4-682E18.1, RP4-764D2.1, HMGB1P16, RPL23AP26, RP11-613G13.1, RPL13AP2, HNRNPCP10, AGGF1P3, RPS8P3, CTRB2, RP11-718B12.1, VDAC2P3, RP11-641C17.3, EXOC5P1, RP11-58A17.2, RPL4P3, ENSAP2, GAPDHP76, WASF4P,
RP1-101G11.2, AC025750.5, RPL4P6, AC004938.5, TSPYL6, RP11-115L11.1, RPS15AP24, GHSR, HSP90B2P, CTD-2666L21.3, RPS4XP18, IGBP1P3, NRAP, JAKMIP1, MTRNR2L13, PCDHAC2, UBA52P6, RP11-482L11.1, ARL6IP1P2, SOD1P3, RP11-767C4.1, FSHB, KRT8P2, TUBB8, RP11-234B24.5,
RP11-432M8.12, RP11-432M8.18, SLC39A12, CTD-2014N11.3, CTB-187L3.1, PRAMEF8, EEF1A1P33, ELAVL4, C1DP3, EEF1GP5, SHISA7, BRWD1P1, RP3-323B6.1, RPL17P33, NPM1P28, RPL7P6, RP4-792G4.3, DPP3P2, RP11-5O23.1, RPS2P6, NUS1P2, NRBF2P2, RP13-926M18.1, KLHL1, RP11-77K12.5,
RP3-455H14.1, EEF1DP5, RP11-244N20.7, PCDHA1, RP11-544A12.5, PRELID3BP10, CHAD, RP11-419M24.4, HMGN2P10, RPS15AP5, RPL18AP8, CHCHD3P2, USP12PY, EIF4A2P1, ITPRIPL1, CFL1P4, SLC25A14P1, HMGB1P26, RP11-64K12.1, CBX1P3, RPS4XP16, RP11-174O3.1, CTD-2299E8.1, PIP5K1B, CHD5,
RPL7P10, EEF1A1P31, RPL23AP64, RP11-603B24.1, RTN1, RP11-555H23.1, HSPA8P4, SPTBN4, FXYD3, TOMM20P4, HS6ST1P1, GPR87, ATP2B2, PROS2P, SETP4, LRRC4C, CTC-425K20.1, GS1-542M4.3, RSKR, FAF2P1, CITED1, RSL24D1P1, RP11-219G10.1, RP11-5A11.1, AC000089.3,
IGSF1, RP11-42O15.2, GSTO3P, RP5-837M10.1, RP11-44M6.3, RPL21P112, RP11-445P17.5, RP11-824M15.3, GRPEL2P2, RPL4P4, NOG, RPS7P1, CD226, PA2G4P2, TRHR, CACNA1A, HID1, CTD-2349P21.1, DNAJB1P1, CLEC2L, QRFPR, RNF122, HTATSF1P1, PRR15L, MIX23,
RP11-597A11.4, AC005776.1, ADCY9, RP4-785G19.2, RP4-595K12.1, RP11-8J23.1, SUDS3P1, CDK5R2, RP11-299H22.3, NKX2-2, CTD-2160D9.1, LYPD4, SHROOM1, PGAM1P6, TRIM43B, KLHL30, KLHDC8A, TNFRSF25, BTBD7P1, AC000367.1, AC073150.6, NONOP2, RPL7P34, GPRASP3P1, HNRNPA1P46,
KCNG2, ALOX5, ZNF280B, RP11-334E6.2, EEF1A1P8, UBE2L4, PLD5, FGR, GJD2, PNLIPRP3, RP11-480O10.2, INSM1, RPL7P26, FCGR2A, OR7E126P, AMER3, SPATA4, RAP1AP, SCAND3, SPINK6, HDHD3, ZC2HC1C, NOL4, RP11-325O24.2, SDHCP2

Transcription factor: SIX6 (SIX homeobox 6)
